Organism: Caenorhabditis elegans
Source: Alliance of Genome Resources disease annotations
Evidence codes: IEA electronic annotation

Associated genes (1):
- lev-9 (Protein lev-9): implicated via orthology, IEA based on APOH (Hsa)

Disease: antiphospholipid syndrome
An autoimmune disease that is characterized by recurrent venous or arterial thrombosis and/or fetal losses associated with characteristic elevated levels of antibodies directed against membrane anionic phospholipids (anticardiolipin).
Identifier: DOID:2988
Synonyms: Anti Phospholipid Antibody Syndrome; Antiphospholipid Antibody Syndrome; antiphospholipid antibody syndromes; anti phospholipid syndrome; APS; Hughes syndrome
Parent terms: is a autoimmune disease of cardiovascular system; is a syndrome
